# voltage-gated potassium channel complex

Organism: Danio rerio
Source: Gene Ontology annotations
Aspect: cellular component
Evidence codes: IBA biological aspect of ancestor; IEA electronic annotation

A protein complex that forms a transmembrane channel through which potassium ions may cross a cell membrane in response to changes in membrane potential.

Genes annotated directly: part of, IEA; IBA (27):
kcna10a, kcna10b, kcna1a, kcna1b, kcna2a, kcna3a, kcna3b, kcna4, kcna5, kcnb1, kcnb2a, kcnb2b, kcnc1b, kcnc3b, kcnd1, kcnd2, kcnd3, kcnf1b, kcng2, kcng3, kcng4a, kcng4b, kcnv1, kcnv2a, si:ch73-334d15.4,
si:dkey-43k4.5, si:rp71-39b20.4

Genes annotated directly: part of, IBA (12):
- dpp6a (dipeptidyl peptidase like 6a)
- dpp6b (dipeptidyl peptidase like 6b)
- kcnab2b (potassium voltage-gated channel subfamily A regulatory beta subunit 2b)
- kcne4 (potassium voltage-gated channel subfamily E regulatory subunit 4)
- kcnh1b (potassium voltage-gated channel subfamily H member 1b)
- kcnh5b (potassium voltage-gated channel subfamily H member 5b)
- kcnip1b (potassium voltage-gated channel interacting protein 1b)
- kcnip2 (potassium voltage-gated channel interacting protein 2)
- kcnip3a (potassium voltage-gated channel interacting protein 3a)
- kcnip4b (potassium voltage-gated channel interacting protein 4b)
- kcnmb3 (potassium calcium-activated channel subfamily M regulatory beta subunit 3)
- s100p (S100 calcium binding protein P)

Genes annotated directly: part of, IEA (9):
- kcna2b (potassium voltage-gated channel subfamily A member 2b)
- kcna7 (potassium voltage-gated channel subfamily A member 7)
- kcnc3a (potassium voltage-gated channel subfamily C member 3a)
- kcnq1.1 (potassium voltage-gated channel subfamily Q member 1, tandem duplicate 1)
- kcnq1.2 (potassium voltage-gated channel, KQT-like subfamily, member 1.2)
- kcnq2a (potassium voltage-gated channel subfamily Q member 2a)
- kcnq2b (potassium voltage-gated channel subfamily Q member 2b)
- kcnq3 (potassium voltage-gated channel subfamily Q member 3)
- kcnv2b (potassium voltage-gated channel modifier subfamily V member 2b)

Further genes annotated to more specific terms (4):
hcn2b hcn3 hcn4 hcn4l

Identifier: GO:0008076
Synonyms: voltage gated potassium channel complex; voltage-dependent potassium channel complex; voltage-sensitive potassium channel complex
Parent terms: is a potassium channel complex; is a plasma membrane protein complex
Child terms with annotated genes: HCN channel complex (4)
